# GSK1379767A

Organism: Homo sapiens
Source: Probes & Drugs

Targets (9):
- AAK1 (AP2 associated kinase 1): inhibitor; biochemical pActivity 5.82
- COQ8A (coenzyme Q8A): inhibitor; biochemical pActivity 5.73
- IRAK3 (interleukin 1 receptor associated kinase 3): inhibitor; biochemical pActivity 5.98
- MAP2K1 (mitogen-activated protein kinase kinase 1): inhibitor; biochemical pActivity 5.7
- MAP2K2 (mitogen-activated protein kinase kinase 2): inhibitor; biochemical pActivity 5.73
- PIK3C2A (phosphatidylinositol-4-phosphate 3-kinase catalytic subunit type 2 alpha): inhibitor; biochemical pActivity 5.68
- PIK3CD (phosphatidylinositol-4,5-bisphosphate 3-kinase catalytic subunit delta): inhibitor; biochemical pActivity 6.95
- RIOK2 (RIO kinase 2): inhibitor; biochemical pActivity 5.68
- VDAC3 (voltage dependent anion channel 3): inhibitor; biochemical pActivity 5.83
